# HIV Infection R-HSA-162906

Organism: Homo sapiens
Source: Enrichr library Reactome 2022
Set type: genes taking part in a curated pathway
Resource: https://reactome.org/download-data

Genes (229):
KPNA1, CDK9, TAF11, PSMD13, POLR2L, CXCR4, TAF9B, UBA52, ERCC3, DOCK2, TAF2, ERCC2, NUP42, PSMD2, PSMD12, TAF7, CD28, RNGTT, ELOB, NUP155, PSME3, NUP54, LCK, XRCC6, UBB,
NUP188, GTF2H3, UBC, TBP, SEM1, AP1S2, NUP107, NUP62, NUP160, GTF2E2, CCNH, FURIN, SLC25A4, VPS28, AAAS, NUP85, AP2A2, PSMD5, PKN2, POLR2J, ELOC, AP1S1, PSMC5, PSMB10, PACS1,
RNF103-CHMP3, PSMD3, CUL5, NUP98, UBAP1, SGIP1, PSMD11, RANBP2, NCBP1, AP1G1, PSMD10, CCNT2, GTF2F2, NUP153, NUP210, VPS37A, POLR2E, POLR2K, PSMA2, AP1M2, NDC1, POLR2H, CD247, PSMC2, LOC124904439,
PSMB11, HCK, NUP35, PSIP1, PDCD6IP, PSMB3, TAF1L, POM121, SLC25A6, PSMB2, GTF2H4, NMT2, NEDD4L, BANF1, TAF13, PSMB4, GTF2B, CCNK, GTF2F1, TAF1, TPR, PSMC1, PSMA6, RPS27A, PPIA,
RANBP1, XPO1, NCBP2, PSMB9, CHMP4B, CTDP1, SSRP1, XRCC5, CHMP7, PSMC6, PSMB6, POLR2I, AP1M1, NELFA, GTF2E1, TAF4, NUP58, SUPT5H, NELFCD, VPS4A, POLR2C, LRIG1, LIG4, PSMA5, BTRC,
ELOA2, PSMD14, TAF15, PSMA3, POLR2D, TSG101, PSMD7, RNASE1, CHMP6, PSMC3, NUP43, GTF2H1, NUP205, ATP6V1H, CDK7, PSMD8, AP2M1, NELFE, ELL, NMT1, PSMB5, CHMP5, TAF9, POLR2B, SEH1L,
PSMF1, NUP37, GTF2A1, PSMA8, MVB12B, PSMD9, NUP50, PSME1, TAF7L, PSMC4, PSMA4, PSME4, PSMB8, VPS37D, POLR2F, HLA-A, VTA1, CCNT1, CHMP4C, VPS37C, AP1B1, SUPT4H1, TAF10, RAN, NUP88,
SLC25A5, AP2S1, GTF2H5, PSMD4, RCC1, XRCC4, CCR5, SUPT16H, PSMB1, POLR2G, CHMP2A, MVB12A, AP2B1, PSMD6, PSMA7, RANGAP1, AP2A1, ELOA, SKP1, HMGA1, GTF2A2, CHMP2B, PSME2, FYN, CD8B,
TAF3, NUP214, TAF6, VPS37B, KPNB1, RNASE7, GTF2H2, APOBEC3G, NELFB, PSMB7, SEC13, VPS4B, NUP133, PSMA1, RNMT, ELMO1, CD4, NPM1, B2M, AP1S3, POM121C, FEN1, RBX1, TCEA1, TAF12,
TAF5, MNAT1, NUP93, POLR2A
